negative regulation of artery morphogenesis
Homo sapiens, Gene Ontology annotations

Any process that stops, prevents or reduces the frequency, rate or extent of artery morphogenesis.

Identifier: GO:1905652
Synonyms: down regulation of arterial morphogenesis; down regulation of arteriogenesis; down regulation of artery morphogenesis; down-regulation of arterial morphogenesis; down-regulation of arteriogenesis; down-regulation of artery morphogenesis
Parent terms: is a regulation of artery morphogenesis; is a negative regulation of blood vessel morphogenesis
Regulates: negatively regulates artery morphogenesis
Aspect: biological process
Evidence codes: ISS sequence or structural similarity

Genes annotated directly (4):
- MIR487B (microRNA 487b): involved in, ISS PMID:25085941
- MIR494 (microRNA 494): involved in, ISS PMID:25085941
- MIR495 (microRNA 495): involved in, ISS PMID:25085941
- MIR329-1 (microRNA 329-1): involved in, ISS PMID:25085941
